Factor: NCOA3 (nuclear receptor coactivator 3)
Organism: Homo sapiens
Source: GTRD 20.06 (part 2 of 2)
Method: at least one ChIP-seq meta-cluster of the factor in the promoter, -1000 to +100 bp from the transcription start site

Bound genes, continued:
GOLT1A GON4L GORASP2 GOSR2 GOT2 GOT2P3 GPANK1 GPATCH2 GPD1L GPLD1 GPN3 GPNMB GPR137C GPR146 GPR160 GPR19 GPRC5A GPRC5B GPRC5D-AS1 GPX2 GRAMD1B GRAMD1C GRAMD2B GRAMD4 GRB14
GRB2 GREB1 GRHL2 GRHL2-DT GRHL3 GRIA1 GRN GRPEL2 GSE1 GSPT1 GSTP1 GTF2H4 GTF3C5 GTPBP2 GUK1 GXYLT1 H1-3 H2AC10P H2AC11 H2AC12 H2AC13 H2AC14 H2AC15 H2AC20 H2AC4
H2AC6 H2AC7 H2AC8 H2AX H2BC10 H2BC12 H2BC13 H2BC14 H2BC15 H2BC18 H2BC20P H2BC21 H2BC4 H2BC5 H2BC6 H2BC7 H2BC8 H2BC9 H3-3B H3C6 H3C7 H3C9P H3P1 H3P3 H3P32
H4C16 H4C4 H4C5 HABP2 HACD1 HACD2 HAGH HAPLN4 HAUS1 HBA1 HBP1 HCAR1 HCG15 HCG20 HDAC2 HDAC7 HDGF HEATR4 HEATR6 HEBP1 HECTD3 HECW2-AS1 HEG1 HELLS HELQ
HELZ HEPACAM2 HERC1 HESX1 HEXA HEXA-AS1 HEXB HEXIM1 HGD HGH1 HGSNAT HIBADH HIF1A HIGD1AP13 HIKESHI HILPDA HINT1 HISLA HIST2H2AA3 HIST2H2AA4 HIVEP1 HK1 HLA-DMA HLA-DRB6 HLTF
HLX HLX-AS1 HMCN1 HMGB1 HMGB1P36 HMGB1P50 HMGB2 HMGB3P16 HMGCS1 HNMT HNRNPA1 HNRNPA1P57 HNRNPA2B1 HNRNPC HNRNPDL HNRNPL HNRNPLL HNRNPUL2 HNRNPUL2-BSCL2 HOMEZ HOPX HOXD1 HP1BP3 HRH1 HS6ST2
HSD17B12 HSD17B4 HSF1 HSF2 HSH2D HSP90AA1 HSP90AB1 HSPA14 HSPA1B HSPA8 HSPB8 HSPBAP1 HSPH1 HYAL4 HYCC2 HYOU1 HYPK IBA57 ICA1 ICE2 ICMT-DT ID1 IDE IDH1 IDI1
IDI2 IER5 IFI44L IFI6 IFRD1 IFT122 IFT25 IFT38 IFT43 IFT46 IGBP1P5 IGDCC3 IGF1R IGFL4 IGHV3-21 IGSF3 IGSF9 IK IKBKG IKZF2 IL10RA IL17REL IL20 IL20RA IL23A
IL24 IL36RN IL5 IL6 IL6ST ILF2 ILK IMMP2L IMPDH1 INAVA ING1 ING4 INHA INO80 INO80B INO80B-WBP1 INPP4B INPP5D INSL4 INSYN1 INTS11 INTS12 INTS13 INTS2 INTS3
INTS4 INTS5 INTS7 INTS8 IPMK IPO11 IPO13 IPO4 IQANK1 IQCH IQCK IQGAP1 IQGAP2 IRF2BPL IRF6 IRF9 IRS1 ISCU ISG20 ITGA2-AS1 ITGAL ITGB1 ITGB2 ITGB5 ITGB6
ITLN2 ITPKC ITPRID2 IVNS1ABP JADE1 JAK1 JARID2-AS1 JMJD1C JTB JTB-DT JUND JUP KALRN KAZN KBTBD2 KBTBD4 KCNAB1 KCNG3 KCNIP2-AS1 KCNJ13 KCNJ8 KCNK1 KCNK2 KCNMB3 KCTD11
KCTD3 KCTD9 KDM3A KDM4D KDM5A KHDC4 KHDRBS3 KIAA0232 KIAA0319 KIAA0586 KIAA0753 KIAA1217 KIAA1586 KIDINS220 KIF12 KIF14 KIF21A KIF23 KIF23-AS1 KIF25 KIFBP KLF5 KLF6 KLHDC10 KLHDC2
KLHL20 KLHL28 KLHL36 KLHL38 KLRG1 KMT5C KNL1 KNTC1 KPNA4 KPNA6 KPNA7 KPNB1 KPNB1-DT KRABD1 KRAS KRCC1 KRR1 KRT18 KRT18P41 KRT18P46 KRT18P57 KRT3 KRT4 KRT7 KRT7-AS
KRT8 KRT80 KRT87P KRT8P31 KRTAP3-1 KRTAP5-14P KTN1 KYAT1 KYAT3 L3HYPDH LAD1 LAMB1 LAMB3 LAMC1 LAMTOR1 LAMTOR5-AS1 LARP1 LARP1B LARP4 LARP7 LARS1 LATS1 LBH LCEP1 LDAH
LDC1P LDHA LDHB LDLRAD4 LEMD1 LETM2 LETMD1 LFNG LGALS3BP LGALS8 LGALSL LGR4 LIFR LIMA1 LIN52 LINC00112 LINC00160 LINC00208 LINC00216 LINC00240 LINC00458 LINC00479 LINC00570 LINC00587 LINC00856
LINC00879 LINC00881 LINC00885 LINC00886 LINC00901 LINC00940 LINC00957 LINC00967 LINC01016 LINC01089 LINC01093 LINC01132 LINC01252 LINC01258 LINC01264 LINC01275 LINC01291 LINC01293 LINC01322 LINC01342 LINC01354 LINC01376 LINC01431 LINC01484 LINC01508
LINC01553 LINC01555 LINC01635 LINC01639 LINC01703 LINC01732 LINC01762 LINC01767 LINC01778 LINC01820 LINC01844 LINC01849 LINC01852 LINC01875 LINC02015 LINC02028 LINC02130 LINC02288 LINC02293 LINC02303 LINC02343 LINC02366 LINC02389 LINC02401 LINC02404
LINC02408 LINC02410 LINC02412 LINC02453 LINC02464 LINC02473 LINC02518 LINC02532 LINC02554 LINC02608 LINC02611 LINC02615 LINC02620 LINC02641 LINC02652 LINC02669 LINC02747 LINC02753 LINC02762 LINC02777 LINC02862 LINC02863 LINC02868 LINC02875 LINC02889
LINC02941 LINC02944 LINC02950 LINC02984 LINC02985 LINC03013 LINC03014 LINC03051 LINC03122 LINC03146 LINC03235 LIPH LIX1L-AS1 LLGL2 LMBR1 LMCD1 LMNB1 LMNB1-DT LMNTD1 LMO3 LMO7 LMTK2 LNC-RHL1 LNCATV LNP1
LNPEP LNX1 LOC100129554 LOC100130801 LOC100287430 LOC100419762 LOC100420680 LOC100421622 LOC100421775 LOC100507250 LOC100533631 LOC100533634 LOC100533667 LOC100652758 LOC101927413 LOC101928499 LOC101928894 LOC101928924 LOC101929609 LOC101929698 LOC102723413 LOC102724877 LOC105369728 LOC105370777 LOC105371956
LOC105372710 LOC105373418 LOC105373496 LOC105373888 LOC105375070 LOC105375483 LOC105376292 LOC105376429 LOC105379100 LOC105379109 LOC107984010 LOC107986951 LOC122526780 LOC124900192 LOC124900212 LOC124900219 LOC124900228 LOC124900229 LOC124900275 LOC124900305 LOC124900322 LOC124900425 LOC124900562 LOC124901990 LOC124902062
LOC124902101 LOC124902324 LOC124902453 LOC124902595 LOC124902629 LOC124902826 LOC124902923 LOC124903074 LOC124903372 LOC124903956 LOC124904039 LOC124904154 LOC124904380 LOC124904546 LOC124905119 LOC124906195 LOC124906209 LOC390332 LOC644169 LOC645967 LOC646012 LOC93429 LOC93463 LONRF1 LPAR2
LPAR6 LPIN1 LPIN3 LPP LRATD2 LRBA LRFN3 LRIG1 LRIG2 LRMDA LRP10 LRPPRC LRR1 LRRC23 LRRC37A5P LRRC41 LRRC58 LRRCC1 LRRD1 LRRFIP1 LRRFIP2 LRRTM2 LRSAM1 LRTM1 LSM11
LSM5 LTA4H LTBP1 LTBP3 LTK LUADT1 LUC7L2 LUCAT1 LURAP1L LURAP1L-AS1 LY6E LY6G5C LY6S-AS1 LYN LYPD1 LYRM7 LYSMD1 LYSMD2 LYSMD3 MAB21L3 MACC1 MACROD1 MAD1L1 MAG MAK
MAL2 MALAT1 MALRD1 MANEAL MANSC1 MAP1LC3B2 MAP2K5 MAP3K11 MAP3K7 MAP4K3-DT MAP4K5 MAPK10 MAPK14 MAPK6 MAPKAP1 MARCHF3 MARCHF6 MARK2 MAT2B MATR3 MAX MB MBD6 MBNL1 MBTD1
MBTPS1 MCC MCCC1 MCCC2 MCF2L2 MCM3 MCM4 MCOLN1 MCRIP2 MCUR1 MDH1B MDM2 MDM4 MDN1 MDP1 ME1 MECOM MED13 MED18 MED19 MED24 MED28 MEF2C-AS1 MEG3 MEIS1
MEIS2 MEMO1 MEPCE MESP1 METAP2 Metazoa_SRP METRNL METTL25 METTL3 METTL4 METTL8 MFAP4 MFSD6 MGAT1 MGLL MGP MGST1 MGST2 MGST3 MICAL2 MICOS10 MICOS10-DT MIDEAS MIDN MIGA2
MIOS MIR1207 MIR1251 MIR1273C MIR1302-4 MIR200CHG MIR205HG MIR211 MIR2117HG MIR3143 MIR3168 MIR3188 MIR324 MIR3622B MIR3678 MIR3679 MIR3926-1 MIR3926-2 MIR4251 MIR4259 MIR4328 MIR4433A MIR4434 MIR4456 MIR4477A
MIR4502 MIR4505 MIR4513 MIR4519 MIR4530 MIR4637 MIR4644 MIR4669 MIR4676 MIR4692 MIR4698 MIR4776-2 MIR4790 MIR4803 MIR490 MIR495 MIR5093 MIR548AH MIR548D2 MIR550A1 MIR550A2 MIR550B1 MIR550B2 MIR563 MIR5694
MIR5704 MIR5707 MIR6070 MIR635 MIR6775 MIR6811 MIR759 MIR762HG MIR7851 MIR8079 MIR99AHG MITF MIX23 MKRN2OS MLF1-DT MLLT3 MLPH MMAB MMACHC MME MMP16 MNS1 MOV10 MPC2 MPDZ
MPHOSPH10 MPHOSPH9 MPIG6B MPO MPP4 MPP7 MPPED2 MPZL2 MPZL3 MR1 MROH7 MROH7-TTC4 MRPL1 MRPL18 MRPL24 MRPL33 MRPL35 MRPL35P2 MRPL41 MRPL47 MRPS10 MRPS16 MRPS18C MRPS21 MRPS23
MRPS30 MRPS30-DT MRPS35 MS4A18 MSANTD4 MSH5 MSH5-SAPCD1 MSR1 MSX2 MT-ATP6 MT-ATP8 MT-CYB MT-ND3 MT-ND4 MT-ND4L MT-ND6 MT-RNR1 MT-RNR2 MT-TA MT-TC MT-TE MT-TG MT-TK MT-TN MT-TR
MT-TS1 MT-TT MT-TV MT-TY MT2A MTA3 MTARC1 MTCO1P18 MTERF2 MTF2 MTFR1 MTHFD1L MTHFD2 MTHFD2P7 MTIF3 MTMR11 MTND3P20 MTND4LP20 MTND4LP26 MTND4P13 MTSS1 MTUS1 MUC19 MUC20 MUC5B
MUCL1 MVB12B MVK MYBPC1 MYC MYCBP2 MYEOV MYH9 MYH9-DT MYL12B MYL6 MYL6B-AS1 MYO10 MYO15B MYO1B MYO1E MYO5A MYO5C MYO6 MYOF MYRIP MYZAP N4BP2L2 NAALADL2 NAB2
NACA4P NADK NADSYN1 NAGK NAIF1 NANP NASP NAT10 NAV2 NAV2-AS3 NBN NBPF1 NBPF3 NCAM2 NCAPG2 NCBP1 NCEH1 NCKAP5 NCOA3 NCOA7 NCOR2 NDRG1 NDST2 NDUFA2 NDUFB3
NDUFB5 NDUFB9 NDUFS3 NDUFS6 NEBL NECAB2 NECAP1P2 NECTIN1 NECTIN2 NEDD4 NEK4 NEK5 NEK8 NEK9 NEMF NEMP1 NEU1 NEURL3 NEUROD4 NFATC2 NFATC4 NFE2L1 NFE2L1-DT NFE2L2 NFKBIZ
NFYC NHEJ1 NHLRC3 NHP2 NHSL1 NIM1K NINL NIPAL2 NIPSNAP1 NIPSNAP2 NKIRAS1 NLRC5 NMD3 NME7 NMI NMRAL1 NMT1 NOD1 NOL6 NPAS1 NPEPPS NPNT NQO1 NQO1-DT NR0B2
NR1H3 NR2C2 NR4A1 NR4A2 NR4A3 NR6A1 NRAD1 NRAS NRK NRL NRP1 NRP2 NSA2 NSMAF NSMCE1-DT NSUN3 NSUN6 NT5DC3 NTAQ1 NTM-AS3 NTN4 NTNG1 NUCB2 NUDCD1 NUDT13
NUDT16-DT NUMA1 NUP107 NUP205 NUP43 NUP50 NUP50-DT NUP85 NVL NXF1 OAS1 OAZ3 OBSL1 OCIAD1 ODAM OGA OGFOD2 OGN OLMALINC OPA1 OR10D3 ORMDL2 OS9 OSBPL10 OSBPL6
OSBPL8 OSGIN2 OSR2 OTULINL OVGP1 OVOL2 OXA1L OXA1L-DT OXR1 OXSR1 P2RX7 P2RY13 P2RY6 P4HA2 PA2G4 PABPC1 PABPC4L PABPN1 PACRG-AS1 PACS1 PAEP PAFAH1B2P2 PAFAH2 PAICS PAIP2B
PAK1 PALMD PALS1 PAM PAN2 PANK1 PANK3 PAQR3 PAQR9-AS1 PARAIL PARD3 PARD3B PARL PARP2 PART1 PATJ PATZ1 PBX1 PBX1-AS1 PC PCBD1 PCBP1-AS1 PCBP2 PCCB PCDH1
PCDH12 PCDHA1 PCDHB11 PCDHB8 PCDHGA5 PCDHGC3 PCED1B PCGF3-AS1 PCK1 PCNP PCNX2 PCNX3 PCNX4 PCNX4-DT PCYT1A PDCD2 PDCL PDCL2P2 PDCL3 PDE4D PDE4DIP PDGFB PDHA1 PDHX PDK4
PDLIM5 PDSS1 PDXDC1 PDZD2 PDZK1 PER2 PEX1 PEX13 PEX7 PFDN1 PFDN4 PFDN4P1 PFDN5 PFKFB1 PFKM PGAM1P5 PGAP1 PGC PGGT1B PGLYRP2 PGM2 PGR PGRMC2 PHACTR4 PHAX
PHC1 PHF14 PHF5A PHGDH PHIP PHLDB1 PHLDB2 PHLPP2 PHOSPHO2 PHTF1 PHTF2 PI4KB PIAS3 PIERCE2 PIGF PIGPP4 PIK3AP1 PIK3C2B PIK3C2G PIK3CA PIK3CA-DT PIK3CB PIK3R1 PIM1 PIP4P1
PIP4P2 PIP5K1A PIP5K1B PIP5KL1 PISD PITPNM2 PITX1-AS1 PIWIL2 PIWIL4 PJA2 PKD1L2 PKD2L2 PKHD1L1 PKIB PKM PKP1 PKP2 PKP3 PKP4-AS1 PLA2G2A PLA2G4B PLA2G4E PLA2G4E-AS1 PLA2G6 PLAC1
PLB1 PLCD4 PLCE1 PLEKHA5 PLEKHA8 PLEKHB1 PLEKHF2 PLEKHG7 PLEKHS1 PLK2 PLPP3 PLS1 PMEL PMEPA1 PNKD PNLIPRP1 PNN PNO1 PNP PNPLA6 PNPLA7 PNRC2 POFUT4 POLG2 POLQ
POLR2H POLR2K POLR2M POLR3A POU2F3 PPARD PPAT PPEF1 PPFIA3 PPFIA4 PPFIBP2 PPHLN1 PPIL1 PPIP5K2 PPM1A PPM1D PPM1L PPOX PPP1CB PPP1R12A PPP1R12B PPP1R3D PPP1R9B PPP2R5B PPP2R5C
PPP2R5E PPP3CB PPP3CB-AS1 PPP3R1 PPP5D1P PPP6R3 PPRC1 PPWD1 PRAG1 PRCC PRCP PRDM10 PRDM10-DT PRDX5 PRECSIT PRICKLE2 PRICKLE2-AS3 PRICKLE4 PRKAA1 PRKAB1 PRKACB PRKAG2 PRKAR2B PRKCD PRKCE
PRKCH PRKRIP1 PRLH PRLR PRMT5 PRMT5-DT PROM2 PRORSD1P PROSER1 PROSER2 PROSER2-AS1 PRPF40A PRPF40B PRR13 PRR15L PRR18 PRR25 PRR5L PRRC2B PRRC2C PRSS22 PRSS23 PRSS27 PRTG PRUNE1
PSCA PSKH1 PSKH2 PSMA3 PSMA3-AS1 PSMA6 PSMB1 PSMB7 PSMC3 PSMC6 PSMD12 PSMD9 PSMG3 PSTK PTBP3 PTGES3 PTGR2 PTHLH PTK2B PTMA PTMS PTP4A1 PTPA PTPN12 PTPN21
PTPRG-AS1 PTPRH PTPRK PTPRQ PTTG1IP PUM2 PUS10 PVT1 PWWP2A PXDN PXYLP1 PYM1 PYROXD2 QTMAN RAB13 RAB17 RAB17-DT RAB21 RAB25 RAB26 RAB27A RAB2A RAB30 RAB30-DT RAB31
RAB35 RAB6C-AS1 RABAC1 RABEPK RABGAP1L RABGAP1L-AS1 RABGGTB RABL3 RACGAP1 RACK1 RAD1 RAD18 RAD51B RAD54B RAD54L RADIL RANBP17 RANBP2 RAP1GAP2-AS1 RAP2C-AS1 RAPGEF2 RAPGEF4 RAPGEF6 RAPGEFL1 RARA
RARG RASA2-IT1 RASA3 RASAL1 RASEF RASGEF1B RASSF3 RASSF3-AS1 RBBP5 RBBP8 RBBP8NL RBKS RBL2 RBM12B-DT RBM15 RBM15-AS1 RBM20 RBM23 RBM25 RBM27 RBM27-POU4F3 RBM28 RBM4 RBM45 RBM47
RBM48 RBM8A RBMS1 RBMXL1 RCC1 RCC2 RCN1 RDH10-AS1 RDH16 RDX RECQL4 RECQL5 REEP1 REG4 REL-DT REP15 REPIN1 REPIN1-AS1 REPS1 RERGL RETREG1 RETREG2 REXO2 RFESD RFFL
RFK RFTN1 RGL2 RGMB RGMB-AS1 RGS20 RGS22 RGS3 RHBG RHEB RHOBTB2 RHOBTB3 RHOC RHOH RHOQ RIMS1 RIOK2 RIOX1 RIPK2 RMDN1 RMDN3 RMND1 RMND5A RN7SKP106 RN7SKP193
RN7SL127P RN7SL211P RN7SL282P RN7SL3 RN7SL326P RN7SL423P RN7SL444P RN7SL446P RN7SL496P RN7SL665P RN7SL688P RN7SL734P RN7SL749P RN7SL78P RNA5SP120 RNA5SP138 RNA5SP152 RNA5SP160 RNA5SP187 RNA5SP204 RNA5SP205 RNA5SP272 RNA5SP276 RNA5SP429 RNA5SP74
RNA5SP86 RNA5SP89 RNASEH1 RNASEH2B RND1 RND3 RNF103 RNF114 RNF128 RNF13 RNF145 RNF169 RNF19A RNF224 RNF32 RNF4 RNF44 RNF5 RNFT1 RNFT1-DT RNH1 RNU11 RNU2-19P RNU2-2 RNU2-8P
RNU4-1 RNU4-13P RNU4-2 RNU4-75P RNU4ATAC RNU5A-1 RNU5B-1 RNU5D-1 RNU5E-6P RNU5F-8P RNU6-1008P RNU6-1013P RNU6-1069P RNU6-107P RNU6-1167P RNU6-129P RNU6-1309P RNU6-180P RNU6-197P RNU6-243P RNU6-275P RNU6-406P RNU6-433P RNU6-450P RNU6-47P
RNU6-490P RNU6-563P RNU6-658P RNU6-724P RNU6-726P RNU6-744P RNU6-774P RNU6-784P RNU6-800P RNU6-813P RNU6-864P RNU6-89P RNU6-90P RNU6-925P RNU6-933P RNU6-999P RNU6ATAC RNU7-1 RNU7-14P RNU7-156P RNU7-159P RNU7-173P RNU7-195P RNU7-54P RNU7-57P
RNU7-65P RNU7-67P RNU7-70P RNVU1-19 RNVU1-2 RNVU1-27 RNY1P16 RNY3P2 ROCK1P1 ROPN1L RP1 RPF2P2 RPGRIP1 RPL10P5 RPL11P5 RPL12 RPL17P27 RPL19P4 RPL21P7 RPL21P93 RPL24 RPL26P8 RPL29P34 RPL32 RPL32P20
RPL32P3 RPL32P30 RPL34P18 RPL35 RPL35A RPL36AP21 RPL37A RPL37A-DT RPL3P4 RPL3P7 RPL41 RPL5P7 RPL7AP20 RPL7AP26 RPL7L1 RPL7P30 RPL9P14 RPLP1P13 RPPH1 RPRD2 RPS12 RPS17P12 RPS20P28 RPS20P33 RPS26
RPS27 RPS27AP18 RPS27L RPS29P20 RPS5P5 RPS6KA2 RPS6KB1 RPS6KL1 RPS7 RPS8P1 RPUSD3 RRAS RREB1 RRN3P4 RRP15 RSRC1 RSRC2 RTEL1 RTF1 RUFY1 RUFY3 RUNDC3B RUVBL1 S100A1 S100A10
S100A11 S100A13 S100A16 S100P S1PR2 SACK1A SALL4 SAMD4A SARNP SART1 SART3 SAXO4 SBSPON SCAMP1-AS1 SCAMP2 SCAMP3 SCAMP4 SCAT2 SCFD1 SCFD2 SCG3 SCGB1D2 SCGB3A2 SCIN SCN4B
SCNN1A SCOC SCUBE2 SDAD1P4 SDHAF4 SDHAP2 SDHC SDK2 SDR39U1 SEC14L2 SEC22B SEC24B-AS1 SEC31A SEC61A2 SEC61B SEL1L SEL1L3 SELENBP1 SELENOI SELENOP SEMA3B SEMA3C SEMA3E SEMA4A SEMA4B
SEMA4C SEMA4D SEMA6A SENP7 SEPSECS SEPTIN12 SEPTIN7 SEPTIN9 SERINC4 SERP1 SERPINA1 SERPINB6 SERPINF1 SESN1 SESN3 SET SETD5 SETDB1 SF3A3 SF3B6 SFI1 SFPQ SFT2D3 SFXN1 SFXN5
SGK1 SGK3 SGMS1 SGMS2 SGO1 SGPL1 SH2D4A SH3BP2 SH3BP4 SH3PXD2A-AS1 SH3PXD2B SH3RF2 SH3TC2 SH3TC2-DT SH3YL1 SHANK2 SHB SHC1 SHCBP1L SHE SHOC1 SHOC2 SHQ1 SHROOM3 SIDT1
SIDT2 SIGIRR SIL1 SIPA1L1 SIPA1L1-AS1 SIRT4 SIX4 SKA1 SKAP1 SKIC3 SLC10A3 SLC11A2 SLC16A1 SLC16A3 SLC16A4 SLC16A7 SLC17A9 SLC19A2 SLC19A3 SLC1A5 SLC20A2 SLC22A11 SLC22A23 SLC22A4 SLC22A5
SLC23A1 SLC25A13 SLC25A24 SLC25A25 SLC25A30 SLC25A36 SLC25A42 SLC25A45 SLC25A48-AS1 SLC25A6 SLC27A4 SLC28A2-AS1 SLC29A1 SLC2A1 SLC2A4 SLC2A9-AS1 SLC35A1 SLC35A5 SLC35B1 SLC35D4 SLC35E1 SLC38A1 SLC38A2 SLC38A2-AS1 SLC38A4
SLC38A4-AS1 SLC38A6 SLC39A1 SLC39A9 SLC3A2 SLC41A2 SLC44A3-AS1 SLC45A4 SLC47A1 SLC49A4 SLC4A10 SLC4A1AP SLC4A8 SLC61A1 SLC6A12 SLC6A6 SLC71A3P SLC7A2 SLC7A6 SLC7A7 SLC7A8 SLC9A1 SLC9A8 SLC9B2 SLCO2B1
SLEAR SLIT3 SMAD1 SMAD3 SMAD3-AS1 SMARCA2 SMARCAL1 SMARCD2 SMC3 SMG7 SMG7-AS1 SMG8 SMIM15 SMIM31 SMIM35 SMLR1 SMN2 SMURF1 SMURF2 SMYD2 SNAI3 SNCAIP-AS3 SNHG25 SNHG3 SNHG7
SNORA13 SNORA17A SNORA17B SNORA38 SNORA50C SNORD104 SNORD114-1 SNORD114-11 SNORD114-2 SNORD118 SNORD12C SNORD13 SNORD19 SNORD54 SNORD84 SNORD95 SNRNP40 SNRPC SNX1 SNX10 SNX24 SNX30 SNX31 SNX8 SNX9
SORBS3 SORT1 SOS1 SOX2-OT SP1 SPAG17 SPARC SPATA17 SPATA46 SPATA7 SPATS2 SPATS2L SPDYA SPECC1L SPESP1 SPG11 SPIN1 SPINK8 SPIRE2 SPMIP10 SPNS2 SPOCK2 SPPL2A SPRED2 SPRY1
SPTBN4 SPTSSA SPTSSB SQLE SRARP SRD5A3-AS1 SREK1IP1 SRI SRP72P2 SRPK1 SRPK2 SRRM1 SRRM2 SRRM2-AS1 SRRT SRSF5 SSBP1 SSPOP SSR3 SSR4P1 SSX2IP ST3GAL3 ST3GAL4 ST6GAL1 ST6GALNAC4
ST7-OT4 ST8SIA6 STAG1 STAM STAM-DT STAMBP STARD10 STAT6 STAU1 STAU2-AS1 STC1 STC2 STIL STIM2 STIM2-AS1 STIP1 STK38L STK4 STK4-DT STK40 STKLD1 STMN3 STON1-GTF2A1L STON2 STPG1
STRADA STS STX17 STX18 STX18-AS1 STX19 STX3 STX6 STXBP5-AS1 SUCO SUGT1 SUGT1-DT SULT1C4 SULT6B1 SUMF2 SUN1 SUOX SUPT20H SUPT7L SUPV3L1 SUSD1 SUSD6 SUV39H1 SVOPL SWAP70
SYBU SYCP2 SYF2 SYNE1 SYNE2 SYNPO SYT1 SYT11 SYT12 SYT7 SYT8 SYTL3 SYTL5 TACC1 TACC2 TACR1-AS1 TACSTD2 TADA3 TAF12 TAF13 TAF13P2 TAF2 TAFAZZIN TAL2 TAOK3
TAPT1 TARDBPP2 TARS2 TASOR2 TATDN1 TBC1D1 TBC1D10A TBC1D14 TBC1D15 TBC1D16 TBC1D2 TBC1D31 TBC1D3P1 TBC1D3P1-DHX40P1 TBC1D5 TBC1D8 TBC1D9 TBCCD1 TBCD TBK1 TBKBP1 TBL1X TBL1XR1 TBP TBR1
TBX2 TCAIM TCAM1P TCEA1 TCERG1 TCF12 TCIRG1 TCOF1 TCP1 TCP11L2 TDRKH TDRKH-AS1 TEAD4 TECPR1 TEDC1 TENM4 TENT4A TENT5C TESK2 TEX2 TEX30 TFAP2A TFAP2B TFAP2C TFDP2
TFF1 TFF3 TGFB2 TGFB3 TGFBI TGILR TGM1 TH THADA THAP12 THAP2 THAP9 THAP9-AS1 THOC7 THOC7-AS1 THRB THRSP THSD4 THUMPD3-AS1 TIGD4 TIGD6 TIMELESS TIMM13 TIMM9 TINAGL1
TIPARP TJP1 TJP2 TLCD1 TLCD3B TLE1 TLE1-DT TLE4 TLK2 TLN2 TM2D1 TM4SF1 TM4SF1-AS1 TM4SF4 TM9SF3 TMBIM6 TMC1 TMCC1 TMCC3 TMCO2 TMED1 TMED7-TICAM2 TMEM105 TMEM108 TMEM116
TMEM120A TMEM127 TMEM131 TMEM135 TMEM139 TMEM165 TMEM167B TMEM177 TMEM184B TMEM210 TMEM229B TMEM232 TMEM243 TMEM253 TMEM260 TMEM30A-DT TMEM39A TMEM40 TMEM60 TMEM79 TMEM86A TMEM94 TMF1 TMOD3 TMPO-AS1
TMPPE TMPRSS11F TMPRSS13 TMPRSS3 TMPRSS4 TMT1A TMTC2 TMX2 TMX2-CTNND1 TNFAIP2 TNFRSF11B TNFRSF1A TNK1 TNK2 TNKS TNKS2 TNPO1 TNRC18 TNS1 TNS2 TNS2-AS1 TNS3 TOGARAM1 TOGARAM2 TOM1L1
TOMM40L TOMM6P1 TOMM70 TOP6BL TP53BP2 TP53TG1 TPCN1 TPD52 TPD52L1 TPM4 TPRG1 TPRN TPX2 TRAF3IP2 TRAF3IP3 TRAF4 TRAJ7 TRAPPC1 TRAPPC12 TRAPPC9 TRAV30 TRAV34 TRBV30 TRBV7-3 TRBV8-1
TRD-AS1 TRDD3 TREX1 TRGJP TRGV11 TRGV7 TRGV9 TRIB1 TRIL TRIM25 TRIM27 TRIM37 TRIM56 TRIO TRIP4 TRIP6 TRIT1 TRMT112 TRPM7 TRPS1 TRUB1 TSC22D1 TSC22D2 TSKU TSPAN1
TSPAN12 TSPAN33 TSPAN9 TSPAN9-IT1 TSPEAR TSTD1 TTC1 TTC12 TTC21A TTC27 TTC3 TTC31 TTC32 TTC39A TTC39A-AS1 TTC5 TTC6 TTC7B-AS1 TTC8 TTC9C TTI2 TTK TTLL11 TTLL7 TTYH1
TUBA1A TUBA1B TUBA1C TUBAP10 TUBB3 TUBB8P3 TUBB8P6 TUBD1 TUFT1 TUT1 TXK TXNDC16 TXNDC17 TXNDC5 TYSND1 TYW2 U2SURP-AS1 U47924.2 UAP1 UBA2 UBA5 UBAP2L UBB UBC UBE2B
UBE2E1 UBE2N UBE2V1P4 UBE3C UBE3D UBLCP1 UBP1 UBR2 UBR5 UBR7 UBXN11 UBXN7 UBXN8 UCA1 UCHL5 UEVLD UFSP1 UGT2B15 UMODL1 UNC5CL UNKL UPF1 UPF2 UPP2-IT1 UQCC6
UQCRB UQCRB-AS1 UQCRH URM1 UROD USF1 USO1 USP15 USP2 USP3-AS1 USP32 USP43 USP48 USP53 USP54 UTP11 UTP18 UTP23 UTP3 UTRN UVRAG UVSSA VAMP5 VARS2 VAV3
VAV3-AS1 VCPIP1 VDAC2 VENTXP2 VEPH1 VEZF1 VGLL4 VILL VIM VIM-AS1 VIPAS39 VIPR1 VIRMA VMP1 VPS11 VPS13B VPS13B-DT VPS13D VPS26BP1 VPS26C VPS37B VPS37C VPS50 VPS54 VPS72
VPS9D1 VRTN VTCN1 VTRNA1-1 VTRNA1-2 VTRNA1-3 VWA3B VWA8 WAC WASF2 WASHC3 WBP1 WDR20 WDR37 WDR43 WDR55 WDR6 WDR64 WDR74 WDR81 WDR83 WDR83OS WEE1 WEE2 WEE2-AS1
WNT1 WNT16 WRAP53 WRAP73 WSB2 WWC1 WWP1 WWTR1 XBP1 XDH XPC XPNPEP1 XPO1 XPOT XPR1 XRCC2 XRN1 XXYLT1 XXYLT1-AS1 YAP1 YIPF4 YJU2 YLPM1 YPEL5 YTHDC1
YTHDC2 YY1 YY1AP1 Y_RNA Z82244.2 Z93930.2 Z93930.3 Z99572.1 ZBED5 ZBED5-AS1 ZBED6 ZBTB10 ZBTB11-AS1 ZBTB22 ZBTB37 ZBTB38 ZC3H10 ZC3H12A ZC3H13 ZC3H15 ZC3HAV1 ZCWPW1 ZDHHC1 ZFAS1 ZFAT
ZFC3H1 ZFP36L1 ZFP57 ZFPM2 ZFYVE28 ZG16B ZGRF1 ZHX3 ZKSCAN1 ZMYND8 ZNF140 ZNF141 ZNF143 ZNF143-AS1 ZNF148 ZNF165 ZNF169 ZNF217 ZNF219 ZNF22 ZNF276 ZNF280D ZNF281 ZNF282 ZNF292
ZNF318 ZNF335 ZNF337-AS1 ZNF366 ZNF37BP ZNF384 ZNF408 ZNF410 ZNF43 ZNF433 ZNF433-AS1 ZNF440 ZNF444 ZNF484 ZNF485 ZNF486 ZNF503-AS1 ZNF510 ZNF511 ZNF552 ZNF565 ZNF629 ZNF646 ZNF668 ZNF687
ZNF687-AS1 ZNF704 ZNF736 ZNF740 ZNF750 ZNF768 ZNF789 ZNF808 ZNF823 ZNF83 ZNFX1 ZNG1E ZNRF1 ZP1 ZRANB2-DT ZSWIM8
